Organism: Homo sapiens
Source: Human Protein Atlas

Genes (46):
TUBB4A PYCR2 AIMP1 POLR1C EIF2B2 TMEM106B ASPA ACER3 GFAP MAL EIF2B4 POLR3A RARS1 HSPD1 TMEM63A PSAP POLR3B NKX6-2 EIF2B1 GALC HIKESHI FA2H SLC35B2 CNP ACBD5
UFM1 ATP11A AIMP2 EIF2B5 PLEKHG2 POLR3K EIF2B3 ARSA GJC2 PLP1 SUMF1 DEGS1 TMEM163 ARSB EPRS1 CLDN11 POLR1A HYCC1 LMNB1 FBP2 RNF220

Gene class: Leukodystrophy
